# MP_ABNORMAL_MYOMETRIUM_MORPHOLOGY

Organism: Mus musculus
Source: MSigDB 2026.2.Mm, Mammalian Phenotype Ontology

any structural anomaly of the smooth muscle coat of the uterus, which forms the main mass of the organ and surrounds and supports the endometrium

Members (17):
Antxr2, Cdc73, Col1a1, Csf1, Cyp19a1, Fancl, Fshr, Itgb7, Kpna1, Lhcgr, Meox2, Npc1, Npr2, Nr1h2, Pax8, Tcf23, Wnt7a

Exact source: MP:0008256
